# WHSC1_K562_hg19_1 (part 2 of 2)

Organism: Homo sapiens
Source: Harmonizome dataset ENCODE Transcription Factor Binding Site Profiles
Set type: transcription factor binding site profile
Association: gene-transcription factor binding site profile associations by binding of transcription factor near transcription start site of gene in cell line
Measurement: transcription factor DNA-binding by ChIP-seq

Genes, continued:
MIR589, MIR622, MIR632, MIR638, MIR639, MIR648, MIR658, MIR659, MIR661, MIR663A, MIR664A, MIR718, MIR760, MIR761, MIR762, MIR766, MIR767, MIR769, MIR877, MIR9-3, MIR922, MIR92B, MIR93, MIR940, MIR942,
MIR98, MIRLET7A1, MIRLET7A3, MIRLET7B, MIRLET7BHG, MIRLET7F1, MIRLET7F2, MIRLET7I, MISO1, MIX23, MKI67, MKKS, MKRN2, MLF1, MLKL, MLLT10, MLLT10P1, MLLT11, MLYCD, MMAA, MMACHC, MMADHC, MMGT1, MMP19, MMS22L,
MMUT, MND1, MNS1, MNX1, MOB1A, MOB2, MOB4, MOCS2, MOCS3, MON1A, MON2, MORC3, MORF4L1, MORN2, MORN3, MOSPD2, MOSPD3, MPC1, MPHOSPH10, MPHOSPH6, MPLKIP, MPO, MPP1, MPPE1, MPST,
MPV17, MPV17L2, MPZL1, MRAP2, MRE11, MRGPRX1, MRM1, MRNIP, MROH7, MROH7-TTC4, MROH8, MRPL1, MRPL13, MRPL15, MRPL18, MRPL19, MRPL21, MRPL22, MRPL27, MRPL3, MRPL32, MRPL33, MRPL39, MRPL4, MRPL44,
MRPL48, MRPL51, MRPL54, MRPL57, MRPL58, MRPL9, MRPS12, MRPS14, MRPS16, MRPS18C, MRPS22, MRPS27, MRPS7, MRPS9, MRS2, MRTFA, MRTFB, MS4A3, MS4A6A, MSANTD3, MSANTD3-TMEFF1, MSANTD4, MSH2, MSH3, MSH6,
MSL2, MSMB, MSMO1, MST1R, MSTO1, MSTO2P, MT1DP, MT1X, MT2A, MTA1, MTA2, MTA3, MTBP, MTCH2, MTCL2, MTDH, MTERF1, MTF2, MTFR1, MTG2, MTHFD1, MTHFD1L, MTHFD2, MTHFD2L, MTHFS,
MTIF2, MTIF3, MTMR14, MTMR2, MTMR9, MTO1, MTOR, MTRES1, MTRF1, MTRF1L, MTRFR, MTRNR2L1, MTTP, MTX2, MUC1, MUC4, MUL1, MUM1, MUTYH, MVB12A, MXD1, MXD3, MYBL1, MYBPHL, MYC,
MYD88, MYG1, MYH10, MYH16, MYH6, MYH7, MYL11, MYL12A, MYL6, MYL9, MYLK-AS1, MYO15B, MYO18B, MYO1C, MYO1D, MYO6, MYO9A, MYOM3, MYORG, MYOZ1, MYPOP, MYSM1, MYZAP, MZB1, N4BP1,
N4BP2L1, NAA30, NAA38, NAA50, NAAA, NAE1, NAF1, NAGA, NAGLU, NAGPA, NAMPT, NANOS1, NANP, NAP1L1, NAPB, NAPG, NARS2, NASP, NAT10, NAT14, NAXE, NBAS, NBEAL1, NBN, NBPF10,
NBPF15, NBR1, NCAPD2, NCAPG, NCEH1, NCK1, NCK2, NCKAP1, NCKAP1L, NCKAP5L, NCOA2, NCOA3, NCOA5, NCOA7, NCOR1, NCR1, NCR3LG1, NCS1, NDC1, NDRG2, NDRG3, NDUFA1, NDUFA12, NDUFA13, NDUFA3,
NDUFA6, NDUFA7, NDUFAF2, NDUFAF4, NDUFAF5, NDUFAF6, NDUFB1, NDUFB3, NDUFB4, NDUFB7, NDUFB8, NDUFB9, NDUFS1, NDUFS3, NDUFS4, NDUFS5, NDUFV2, NECAB1, NECAP1, NEDD1, NEDD4, NEDD4L, NEFH, NEIL1, NEIL2,
NEK1, NEK11, NEK2, NEK3, NEK5, NEK9, NELFA, NEMF, NEMP1, NEURL3, NEUROG2, NF2, NFAT5, NFATC2IP, NFE2L1, NFE2L3, NFIA, NFIB, NFKB1, NFKBIA, NFKBIB, NFS1, NFU1, NFYB, NHLRC2,
NHP2, NIBAN1, NIBAN2, NIF3L1, NIFK, NIM1K, NINJ2, NIPA1, NIPA2, NIPAL1, NIPBL, NIPSNAP1, NIPSNAP2, NIPSNAP3B, NKAP, NKAPP1, NKIRAS1, NKRF, NKTR, NLGN2, NLN, NMB, NME1, NME1-NME2, NME7,
NMI, NMNAT1, NMRAL2P, NMT1, NMT2, NNMT, NOA1, NOAZFP, NOB1, NOC3L, NOC4L, NOCT, NOL11, NOL12, NOL8, NOL9, NOM1, NOP10, NOP16, NOP56, NOP9, NOSIP, NOSTRIN, NOVA2, NOXA1,
NPAT, NPC2, NPHP3, NPHP3-ACAD11, NPHP3-AS1, NPL, NPM2, NPM3, NPR2, NR0B2, NR1D1, NR1D2, NR2C2, NR3C2, NR4A3, NR6A1, NRBF2, NRDE2, NRGN, NRROS, NRSN2, NSA2, NSD1, NSD2, NSMCE3,
NSRP1, NSUN2, NSUN3, NSUN5, NSUN6, NT5C2, NT5C3A, NT5C3B, NT5DC1, NT5DC2, NTHL1, NUBP1, NUBP2, NUCB1, NUCB2, NUCKS1, NUDCD3, NUDT12, NUDT15, NUDT16, NUDT16L2P, NUDT18, NUDT19, NUDT6, NUDT7,
NUF2, NUFIP1, NUFIP2, NUMB, NUP107, NUP133, NUP210, NUP210L, NUP35, NUP37, NUP43, NUP85, NUP93, NUPR1, NUS1, NUSAP1, NUTF2, NVL, NXT2, OAT, OAZ3, OBI1, OCEL1, OCIAD1, OCRL,
ODAD1, ODAD4, ODF1, ODR4, OFD1, OGDH, OGFR, OGN, OIP5, OIP5-AS1, OLFM2, OLMALINC, OMA1, OMD, ONECUT2, OPA3, OPHN1, OPN3, OR11H4, OR11H6, OR1L8, OR1N1, OR2A14, OR2A5, OR2AG2,
OR2AT4, OR2B2, OR2F1, OR2L13, OR2S2, OR4K14, OR4K17, OR4N5, OR4Q3, OR51M1, OR51Q1, OR51T1, OR51V1, OR52A1, OR52A5, OR52H1, OR8B8, OR8G2P, OR8G5, OR9A2, ORC2, ORC3, ORC4, ORC5, ORC6,
ORMDL1, OSBP, OSBPL2, OSBPL6, OSBPL8, OSBPL9, OSCAR, OSER1, OSGEP, OSM, OSMR, OSTCP1, OSTM1, OTUD3, OTUD6B, OTX1, OXA1L, OXCT1, OXLD1, OXNAD1, OXR1, OXSR1, OXTR, P2RX1, P2RX7,
P2RY1, P2RY11, P3H4, P4HA3, PA2G4P4, PABIR1, PABIR2, PABPC1L, PABPN1, PACC1, PACRG, PACRGL, PACSIN2, PADI2, PAF1, PAICS, PAK2, PALMD, PALS1, PALS2, PANK2, PANK3, PAPLN, PAPOLG, PAPSS1,
PAQR3, PAQR8, PAQR9, PARD6B, PARK7, PARL, PARN, PARP14, PARP2, PARP4, PARS2, PAXIP1, PBDC1, PBRM1, PBX4, PC, PCBP1, PCBP1-AS1, PCBP4, PCCA, PCCB, PCDHGB8P, PCDHGC5, PCED1A, PCF11,
PCGF5, PCID2, PCIF1, PCK2, PCLAF, PCMTD2, PCNA, PCNA-AS1, PCNX4, PCP2, PCP4, PCTP, PCYOX1, PCYOX1L, PCYT1A, PCYT1B, PDAP1, PDCD2, PDCD5, PDCD6, PDCL, PDCL3, PDE11A, PDE12, PDE1B,
PDE3B, PDE6D, PDE7A, PDF, PDHA1, PDHB, PDK3, PDLIM2, PDP2, PDPK1, PDRG1, PDS5A, PDSS2, PDXDC1, PDXP, PDZD11, PDZD2, PEAK1, PEAR1, PECAM1, PEDS1, PEDS1-UBE2V1, PELI1, PELI3, PELP1,
PEMT, PEX1, PEX11B, PEX12, PEX13, PEX2, PEX26, PEX5, PEX7, PF4, PFKFB4, PFKM, PFN1, PFN4, PGAM2, PGBD4, PGC, PGGHG, PGGT1B, PGM2, PGM3, PGPEP1, PHAF1, PHAX, PHB1,
PHC1, PHC3, PHETA1, PHETA2, PHF10, PHF11, PHF14, PHF20, PHF20L1, PHF23, PHF2P1, PHF3, PHF5A, PHF7, PHF8, PHKA2, PHLDB3, PHLPP1, PHPT1, PHTF2, PHYH, PI4K2B, PI4KB, PIAS2, PIBF1,
PIGB, PIGC, PIGF, PIGG, PIGK, PIGL, PIGM, PIGN, PIGP, PIGT, PIGU, PIGX, PIGY, PIGZ, PIH1D1, PIK3CD-AS1, PIK3R2, PIK3R3, PIKFYVE, PIM2, PIM3, PIP, PIP4K2B, PIP4P1, PIP5K1B,
PITPNA, PITPNB, PITX3, PJA2, PJVK, PKD1L2, PKD2L2, PKHD1L1, PKIB, PKIG, PKLR, PKMYT1, PKN1, PKP2, PLA1A, PLA2G12A, PLA2G15, PLA2G1B, PLA2G4B, PLA2G6, PLAAT4, PLAGL1, PLAGL2, PLAUR, PLCD1,
PLCXD1, PLD6, PLEKHA2, PLEKHA3, PLEKHA4, PLEKHA8, PLEKHF2, PLEKHG2, PLEKHH2, PLEKHJ1, PLEKHM2, PLIN3, PLOD3, PLPP5, PLPP6, PLPPR3, PLS1, PMF1, PMF1-BGLAP, PML, PMM1, PMPCA, PMPCB, PMS1, PMS2P3,
PMS2P4, PNISR, PNKP, PNMA3, PNMA5, PNMA8A, PNMT, PNO1, PNP, PNPLA4, PNPLA8, PNPO, PNPT1, PNRC1, PNRC2, POC1B, POC1B-GALNT4, POC5, PODNL1, POFUT1, POFUT2, POFUT3, POGLUT2, POGZ, POLA1,
POLD1, POLE, POLE2, POLE4, POLG, POLI, POLK, POLL, POLN, POLR1D, POLR1F, POLR2A, POLR2B, POLR2C, POLR2E, POLR2K, POLR2M, POLR3C, POLR3D, POLR3GL, POMGNT1, POMGNT2, POMT2, PON2, POP5,
POP7, POU4F1, POU4F3, POU6F1, PP2D1, PPA1, PPA2, PPAN, PPAN-P2RY11, PPARA, PPAT, PPBPP2, PPCS, PPFIA1, PPFIA3, PPFIBP2, PPHLN1, PPIA, PPIB, PPIC, PPID, PPIL3, PPIL4, PPM1D, PPM1G,
PPM1L, PPME1, PPP1CB, PPP1CC, PPP1R12A, PPP1R12B, PPP1R12C, PPP1R14A, PPP1R15A, PPP1R16B, PPP1R3D, PPP1R42, PPP2CA, PPP2R1B, PPP2R2A, PPP2R3B, PPP3CA, PPP3CA-DT, PPP4R3A, PPP6R1, PPP6R3, PPRC1, PPTC7, PPWD1, PPY,
PQBP1, PRAG1, PRCP, PRDM1, PRDM10, PRDM10-DT, PRDM4, PRDM7, PRDX3, PRDX4, PRELID1, PRELID3A, PREP, PREPL, PRICKLE3, PRIM2, PRKAB2, PRKACA, PRKAR1A, PRKCA, PRKCB, PRKCI, PRKD2, PRKDC, PRKN,
PRKRA, PRM2, PRM3, PRMT1, PRMT2, PRMT3, PRMT6, PRMT7, PRMT9, PRNP, PRORSD1P, PROS1, PROSER3, PROX2, PRP4K, PRPF18, PRPF3, PRPF31, PRPF40A, PRPF8, PRPH, PRPS2, PRPSAP1, PRPSAP2, PRR11,
PRRC1, PRRG2, PRRT3, PRSS21, PRSS53, PRTFDC1, PRUNE1, PRX, PSAP, PSAT1, PSEN1, PSIP1, PSKH1, PSMA1, PSMA2, PSMB1, PSMB10, PSMB2, PSMC2, PSMC4, PSMC6, PSMD11, PSMD12, PSMD14, PSMD2,
PSMD6, PSMD7, PSMD9, PSME3, PSME3IP1, PSME4, PSMG1, PSMG3, PSPC1, PSPH, PSTK, PSTPIP2, PTCD2, PTEN, PTER, PTGER1, PTGER4, PTGR3, PTHLH, PTK2, PTP4A1, PTPDC1, PTPMT1, PTPN1, PTPN18,
PTPN2, PTPN22, PTPN4, PTPN9, PTPRH, PTPRJ, PTPRM, PTPRN, PTRHD1, PTS, PURA, PURB, PURG, PUS1, PUS10, PUS7L, PWWP2A, PXMP2, PXT1, PXYLP1, PYCR2, PYDC1, PYGB, PYGO2, QNG1,
QPRT, QRICH2, QSER1, QTRT1, QTRT2, R3HCC1L, R3HDM4, RAB11FIP3, RAB12, RAB14, RAB18, RAB1A, RAB24, RAB26, RAB29, RAB30, RAB33B, RAB35, RAB3A, RAB3GAP1, RAB3GAP2, RAB3IP, RAB40AL, RAB4A, RAB5A,
RAB5C, RAB5IF, RAB6A, RAB8A, RABAC1, RABEP2, RABGEF1, RABIF, RABL3, RAD17, RAD23A, RAD23B, RAD50, RAD51B, RAD51C, RAD51D, RAD51L3-RFFL, RAD52, RAD54B, RAD54L, RAD9A, RAD9B, RAET1G, RAET1K, RAF1,
RALBP1, RALGAPA1, RALGAPB, RALGPS2, RAMAC, RAN, RANBP10, RANBP2, RANBP3, RANBP9, RANGAP1, RAP1A, RAP1B, RAP1GDS1, RAP2B, RAP2C, RAPGEF2, RAPGEFL1, RARS1, RARS2, RASA2, RASGEF1B, RASIP1, RASL11A, RASSF3,
RAVER1, RB1, RB1CC1, RBAK, RBAK-RBAKDN, RBBP5, RBCK1, RBIS, RBL1, RBL2, RBM12, RBM12B, RBM12B-AS1, RBM15, RBM19, RBM25, RBM26, RBM26-AS1, RBM27, RBM43, RBM45, RBM48, RBM4B, RBM6, RBM7,
RBPMS2, RBX1, RCAN1, RCBTB2, RCC1, RCC1L, RCN2, RCN3, RCOR1, RCOR3, RDH10, RDH14, RDX, RECQL, REDIC1, REEP3, REEP4, REL, RELA, RELCH, RELL1, RELN, REPS1, RERE, REST,
RETREG2, RETREG3, REV3L, REXO2, RFC2, RFC4, RFESD, RFFL, RFK, RFWD3, RFX1, RFX3, RFX5, RFXAP, RGL1, RGS10, RGS14, RGS2, RGS5, RGS9BP, RHBDD1, RHBDD3, RHCG, RHNO1, RIC1,
RILPL2, RIMKLB, RIMOC1, RIN3, RINL, RIOK1, RIPOR3, RLIG1, RLN3, RMC1, RMDN1, RMND1, RMP64, RNASE1, RNASE4, RNASE6, RNASEL, RND1, RNF11, RNF113A, RNF115, RNF125, RNF13, RNF130, RNF145,
RNF168, RNF169, RNF19B, RNF2, RNF213, RNF217, RNF224, RNF24, RNF26, RNF32, RNF32-DT, RNF43, RNF6, RNF8, RNFT1, RNGTT, RNPS1, RNU4ATAC, ROCK1, ROCK1P1, ROMO1, RP1L1, RP2, RP9P, RPA2,
RPAP1, RPAP2, RPF1, RPGR, RPGRIP1L, RPL13, RPL14, RPL15, RPL17, RPL17-C18orf32, RPL18, RPL18A, RPL22L1, RPL23, RPL27, RPL27A, RPL28, RPL30, RPL36A, RPL36A-HNRNPH2, RPL36AL, RPL39, RPL41, RPL5, RPL6,
RPL7, RPL9, RPLP0, RPN2, RPP25, RPP25L, RPP40, RPPH1, RPRD2, RPS10, RPS10-NUDT3, RPS12, RPS13, RPS19, RPS19BP1, RPS20, RPS23, RPS27, RPS27L, RPS28, RPS3, RPS3A, RPS5, RPS6KA3, RPS6KA5,
RPS6KB1, RPS6KL1, RPS7, RPSA, RPUSD2, RRAD, RRAGA, RRAS, RRM2B, RRP15, RRP1B, RRP36, RSL1D1, RSPH1, RSPRY1, RSRP1, RSU1, RTCA, RTF1, RTKN2, RTL5, RTL8A, RTL8C, RTL9, RTRAF,
RUBCN, RUNDC1, RUNX1-IT1, RUSC2, RUVBL1, RWDD1, RWDD2A, RWDD2B, RWDD3, RXFP4, S100A1, S100A10, S100A5, S1PR1, S1PR4, S1PR5, SAFB, SAFB2, SAGE1, SAMD13, SAMD5, SAMHD1, SAMM50, SAMTOR, SANBR,
SAP130, SAP18, SAP30, SAR1A, SAR1B, SARM1, SARS2, SART1, SASS6, SAT1, SAXO2, SAXO4, SAXO6, SAYSD1, SBDS, SBF2, SBK3, SBNO1, SC5D, SCAF1, SCAF11, SCAMP2, SCAMP3, SCAND1, SCAP,
SCARA5, SCARNA17, SCARNA2, SCARNA9, SCCPDH, SCD, SCD5, SCFD1, SCFD2, SCG3, SCG5, SCLT1, SCMH1, SCML2, SCN9A, SCNM1, SCP2, SCYL1, SCYL3, SDC4, SDCBP2, SDE2, SDF4, SDHAF1, SDHAF3,
SDHAF4, SDHAP3, SDHB, SDHC, SDSL, SEC14L2, SEC22A, SEC22C, SEC23A, SEC23IP, SEC24A, SEC24B, SEC24B-AS1, SEC31A, SEC61A1, SEC61A2, SEC61B, SEC61G, SEC63, SECISBP2L, SEL1L3, SELENBP1, SELENOH, SELENOI, SELENOK,
SELENOO, SELENOW, SEMA6C, SENP1, SENP2, SENP5, SENP7, SEPHS2, SEPSECS, SEPTIN6, SEPTIN7, SERAC1, SERBP1, SERINC1, SERINC2, SERINC3, SERINC4, SERINC5, SERP1, SERPINB6, SERPINC1, SERPINE3, SERPINF1, SERPING1, SERPINH1,
SERTAD1, SERTAD2, SERTAD3, SESN3, SETD1B, SETD3, SETD6, SETD9, SETDB2, SETMAR, SF3A2, SF3B1, SFR1, SFT2D2, SFT2D3, SFTPA2, SGF29, SGK1, SGK3, SGO1, SGPP1, SGSM2, SGTA, SGTB, SH2D1A,
SH2D1B, SH2D3A, SH2D5, SH2D6, SH3BGRL2, SH3BP5, SH3GL3, SH3GLB1, SH3GLB2, SHCBP1, SHF, SHISA5, SHISAL2A, SHLD2, SHMT1, SHOC2, SHOX2, SHPRH, SHQ1, SHTN1, SIGLEC10, SIGLEC12, SIGLEC17P, SIGLEC6, SIGLEC9,
SIGMAR1, SIK2, SIKE1, SIN3A, SIPA1L3, SIRT2, SIRT6, SIX1, SKA2, SKA3, SKAP1, SKAP2, SLA2, SLAMF6, SLBP, SLC10A4, SLC10A7, SLC12A2, SLC12A6, SLC13A3, SLC16A1, SLC16A13, SLC16A6, SLC16A9, SLC17A5,
SLC18B1, SLC20A2, SLC22A1, SLC22A13, SLC23A1, SLC24A1, SLC25A17, SLC25A18, SLC25A19, SLC25A21, SLC25A22, SLC25A23, SLC25A24, SLC25A32, SLC25A33, SLC25A38, SLC25A39, SLC25A40, SLC25A46, SLC25A5, SLC25A5-AS1, SLC25A52, SLC25A6, SLC26A6, SLC27A1,
SLC27A3, SLC2A11, SLC2A13, SLC2A4, SLC2A4RG, SLC30A5, SLC30A6, SLC30A7, SLC30A9, SLC32A1, SLC33A1, SLC35A1, SLC35A3, SLC35A5, SLC35B1, SLC35B3, SLC35D2, SLC35D4, SLC35E1, SLC35E2A, SLC35F2, SLC35F5, SLC35G1, SLC35G2, SLC36A1,
SLC37A3, SLC38A10, SLC38A6, SLC38A9, SLC39A10, SLC39A14, SLC39A4, SLC44A1, SLC44A2, SLC45A2, SLC46A1, SLC46A3, SLC49A4, SLC4A1, SLC4A11, SLC4A1AP, SLC50A1, SLC52A2, SLC52A3, SLC5A11, SLC60A2, SLC61A1, SLC68A1, SLC6A8, SLC7A5P2,
SLC7A6, SLC7A6OS, SLC7A8, SLC8B1, SLC9A6, SLC9A8, SLC9B1, SLC9B2, SLC9C2, SLEAR, SLED1, SLF1, SLFN14, SLIRP-OT1, SLIT3, SLTM, SLX4, SLX4IP, SMAD2, SMAD4, SMAGP, SMAP1, SMARCA2, SMARCA4, SMARCA5,
SMARCAL1, SMARCB1, SMARCC2, SMARCE1, SMC2, SMC4, SMC5, SMCO1, SMG1, SMG5, SMG8, SMG9, SMIM10, SMIM10L2B, SMIM13, SMIM14, SMIM15, SMIM26, SMIM7, SMIM8, SMPD1, SMPDL3A, SMU1, SMUG1, SMURF1,
SMYD2, SMYD3, SNAP23, SNAPC3, SNF8, SNHG29, SNHG3, SNHG4, SNHG5, SNHG6, SNORA11, SNORA14B, SNORA21, SNORA26, SNORA27, SNORA2C, SNORA31, SNORA33, SNORA36B, SNORA3A, SNORA3B, SNORA4, SNORA48, SNORA50A, SNORA51,
SNORA55, SNORA6, SNORA60, SNORA63, SNORA67, SNORA68, SNORA69, SNORA70, SNORA70B, SNORA71C, SNORA71E, SNORA74A, SNORA74B, SNORA80E, SNORA84, SNORC, SNORD10, SNORD100, SNORD101, SNORD103C, SNORD105, SNORD105B, SNORD110, SNORD115-15, SNORD115-20,
SNORD115-21, SNORD124, SNORD138, SNORD15A, SNORD15B, SNORD17, SNORD19B, SNORD1A, SNORD1B, SNORD1C, SNORD21, SNORD37, SNORD44, SNORD47, SNORD49A, SNORD49B, SNORD50A, SNORD50B, SNORD51, SNORD54, SNORD56, SNORD57, SNORD58A, SNORD58B, SNORD58C,
SNORD60, SNORD65, SNORD67, SNORD68, SNORD69, SNORD71, SNORD73A, SNORD77, SNORD78, SNORD79, SNORD80, SNORD81, SNORD82, SNORD86, SNORD87, SNORD88A, SNORD88B, SNORD96A, SNORD98, SNRNP48, SNRNP70, SNRPC, SNRPD1, SNRPF, SNRPG,
SNTA1, SNTB2, SNU13, SNW1, SNX1, SNX10, SNX11, SNX13, SNX14, SNX16, SNX19, SNX2, SNX21, SNX22, SNX24, SNX27, SNX29, SOAT1, SOCS4, SOS1, SOS2, SOSTDC1, SOWAHD, SOX21, SP1,
SP140L, SP4, SP9, SPA17, SPACA5, SPAG4, SPAG7, SPAG9, SPATA2, SPATA24, SPATA2L, SPATA33, SPATA6L, SPATA7, SPATC1L, SPC24, SPEF1, SPHAR, SPHK1, SPHK2, SPIDR, SPIN1, SPIN2B, SPIN3, SPIN4,
SPINDOC, SPINK13, SPIRE2, SPMIP2, SPMIP3, SPN, SPON2, SPPL2A, SPPL3, SPRED1, SPRY2, SPRY4, SPRYD7, SPSB3, SPTB, SPTBN4, SPTLC1, SPTLC2, SPTSSA, SPTY2D1, SQLE, SQSTM1, SRBD1, SRCAP, SRD5A1,
SREBF2, SREK1, SRFBP1, SRGAP1, SRGAP3, SRP14, SRP19, SRP54, SRP68, SRP9, SRPK1, SRPK2, SRPRA, SRRM5, SRRT, SRSF10, SRSF11, SRSF5, SRSF7, SRSF9, SS18L1, SS18L2, SSBP1, SSBP2, SSBP4,
SSC4D, SSC5D, SSH2, SSRP1, ST20, ST20-AS1, ST20-MTHFS, ST3GAL5, STAG1, STAG3, STAG3L4, STAM2, STAMBP, STARD3, STARD3NL, STARD4, STAT2, STAT3, STAT5B, STAT6, STAU1, STAU2, STEAP1B, STIM2, STING1,
STK10, STK17A, STK26, STK32B, STK35, STK38L, STN1, STOML2, STON1, STON1-GTF2A1L, STPG2, STRADB, STRAP, STRN, STRN4, STT3A, STX11, STX16, STX16-NPEPL1, STX4, STXBP4, STYX, SUCLA2, SUCNR1, SUCO,
SUGCT, SUGP1, SUGT1, SUGT1P1, SULT2B1, SUMF1, SUMF2, SUMO1, SUMO2, SUPT20H, SUPT3H, SUPT4H1, SUPT7L, SVBP, SVIP, SVOP, SYAP1, SYCE2, SYCN, SYCP2L, SYDE2, SYF2, SYNE4, SYNGR4, SYNRG,
SYPL1, SYS1, SYS1-DBNDD2, SYT10, SYT5, TAB3, TAC4, TADA2A, TAF11, TAF13, TAF15, TAF1C, TAF2, TAF3, TAF4B, TAF5L, TAF6, TAF6L, TAF7, TAF9, TAF9B, TAFA2, TAFAZZIN, TAMM41, TANGO6,
TAOK1, TAOK3, TAPT1, TARDBP, TARS2, TAS1R1, TASP1, TATDN1, TATDN2, TAX1BP1, TBC1D10B, TBC1D15, TBC1D17, TBC1D19, TBC1D23, TBC1D2B, TBC1D5, TBCA, TBCC, TBCCD1, TBCE, TBL1X, TBL1XR1, TBL2, TBPL1,
TBX18, TBX19, TBX6, TCEAL1, TCEAL4, TCERG1, TCF12, TCF20, TCF25, TCFL5, TCP1, TCP11L1, TCP11L2, TCTN1, TCTN2, TCTN3, TDG, TDP2, TDRD3, TDRKH, TEAD2, TEAD4, TEC, TECPR1, TECR,
TEF, TEFM, TEKT4P2, TELO2, TEN1, TEN1-CDK3, TENT4B, TENT5A, TERB1, TERF1, TERF2, TESK1, TESMIN, TESPA1, TET1, TET2, TEX10, TEX14, TEX30, TEX9, TFAP4, TFB1M, TFCP2, TFDP2, TFE3,
TFEB, TFG, TFIP11, TFPI, TFPT, TFRC, TGFB2, TGIF2, TGIF2-RAB5IF, TGM5, TGOLN2, TGS1, THADA, THAP1, THAP11, THAP12, THAP4, THAP9, THBD, THEM4, THEMIS2, THG1L, THNSL1, THOC1, THOC2,
THOP1, THPO, THRSP, THSD1P1, THTPA, THUMPD3, TIAL1, TICAM1, TICRR, TIGD1, TIGD4, TIGD6, TIGD7, TIMELESS, TIMM17A, TIMM17B, TIMM21, TIMM29, TIMM44, TIMM8A, TIMM9, TINAGL1, TINF2, TIPE2, TIPRL,
TIRAP, TJP1, TK1, TK2, TLCD3A, TLE3, TLE6, TLNRD1, TM2D1, TM2D2, TM9SF2, TM9SF4, TMBIM4, TMCO1, TMCO6, TMED1, TMED10, TMED2, TMED3, TMED4, TMED5, TMEM100, TMEM106B, TMEM107, TMEM117,
TMEM120A, TMEM123, TMEM126B, TMEM127, TMEM135, TMEM139, TMEM143, TMEM14EP, TMEM160, TMEM161A, TMEM164, TMEM167B, TMEM168, TMEM17, TMEM170A, TMEM183A, TMEM183BP, TMEM185A, TMEM185B, TMEM198B, TMEM205, TMEM208, TMEM214, TMEM230, TMEM231,
TMEM237, TMEM238, TMEM239, TMEM243, TMEM245, TMEM248, TMEM25, TMEM259, TMEM26, TMEM277P, TMEM35B, TMEM38B, TMEM41B, TMEM44, TMEM45A, TMEM50B, TMEM51, TMEM51-AS1, TMEM53, TMEM60, TMEM62, TMEM65, TMEM67, TMEM68, TMEM74B,
TMEM79, TMEM81, TMEM82, TMEM87A, TMEM91, TMEM92, TMEM94, TMEM95, TMEM9B, TMF1, TMLHE, TMOD2, TMOD4, TMPO, TMPRSS11F, TMSB10, TMSB4X, TMT1A, TMTC3, TMUB2, TMX1, TMX2, TMX2-CTNND1, TMX3, TMX4,
TNFAIP1, TNFAIP8L2-SCNM1, TNFRSF10B, TNFRSF17, TNFRSF18, TNFRSF21, TNFRSF25, TNFRSF9, TNFSF10, TNFSF13B, TNFSF14, TNFSF9, TNIK, TNIP2, TNK2, TNKS, TNNC2, TNPO2, TOB1, TOB2, TOB2P1, TOE1, TOGARAM1, TOM1, TOM1L1,
TOMM20, TOMM34, TOMM40, TOMM5, TOMM6, TOMM70, TOP1, TOP2B, TP53, TP53BP2, TP53RK, TPD52, TPGS1, TPGS2, TPI1, TPK1, TPMT, TPR, TPRG1L, TPRKB, TPTEP1, TPX2, TRA2A, TRAF3, TRAF3IP2,
TRAF3IP2-AS1, TRAF6, TRAF7, TRAK1, TRAK2, TRAM1, TRAP1, TRAPPC1, TRAPPC12, TRAPPC13, TRAPPC14, TRAPPC2, TRAPPC2B, TRAPPC2L, TRAPPC6B, TRAPPC8, TRAPPC9, TREH, TREM2, TREML1, TRIAP1, TRIB3, TRIM23, TRIM24, TRIM28,
TRIM3, TRIM37, TRIM4, TRIM44, TRIM5, TRIM52, TRIM54, TRIM56, TRIM59, TRIM62, TRIM72, TRIP11, TRIP4, TRIQK, TRMO, TRMT10A, TRMT11, TRMT13, TRMT44, TRMT5, TRMT6, TRMT61B, TRMU, TRNAU1AP, TROAP,
TRPC1, TRPC4AP, TRPM7, TRPS1, TSACC, TSC2, TSC22D1, TSEN15, TSEN2, TSEN34, TSG101, TSGA10, TSHR, TSKU, TSLIG3A, TSLIG3B, TSLIG3C, TSNARE1, TSNAX, TSNAX-DISC1, TSNAXIP1, TSPAN12, TSPAN13, TSPAN17, TSPAN18,
TSPAN3, TSPYL1, TSPYL2, TSPYL6, TSR1, TSSK6, TST, TSTD1, TTBK2, TTC1, TTC12, TTC13, TTC14, TTC19, TTC21B, TTC23, TTC23L, TTC27, TTC28-AS1, TTC3, TTC32, TTC8, TTF1, TTI2, TTLL13,
TTLL4, TTLL9, TTPAL, TUBA1B, TUBA1C, TUBA4A, TUBA4B, TUBB2A, TUBB6, TUBD1, TUBE1, TUBG1, TUBGCP2, TUBGCP5, TUFT1, TUG1, TULP2, TULP3, TUSC3, TUT4, TWF1, TWF2, TWSG1, TXLNG, TXNDC12,
TXNDC15, TXNDC17, TXNL1, TXNL4A, TXNL4B, TXNRD1, TXNRD3, TYROBP, TYW1, TYW2, TYW5, U2SURP, UBA2, UBAP1, UBAP2, UBAP2L, UBE2B, UBE2C, UBE2D1, UBE2D2, UBE2D3, UBE2D4, UBE2I, UBE2K, UBE2M,
UBE2N, UBE2Q1, UBE2Q2, UBE2R2, UBE2S, UBE2T, UBE2V1, UBE2V2, UBE3A, UBFD1, UBIAD1, UBL3, UBL4A, UBL7, UBLCP1, UBOX5, UBP1, UBQLN1, UBQLN2, UBQLN3, UBR5, UBR7, UBTF, UBXN2A, UBXN2B,
UBXN4, UBXN7, UBXN8, UCKL1-AS1, UEVLD, UFL1, UFM1, UFSP2, UGDH, UGGT1, UGGT2, UHMK1, UHRF1, UHRF2, UIMC1, ULBP1, ULK4, UNC13B, UNG, UNK, UPF3A, UPF3B, UPK2, UPP1, UQCC1,
UQCC3, UQCC5, UQCC6, UQCR10, UQCR11, UQCRB, UQCRC2, UQCRFS1, UQCRH, URB2, URGCP, URGCP-MRPS24, USE1, USF1, USP1, USP13, USP25, USP28, USP3, USP30, USP31, USP33, USP36, USP40, USP42,
USP45, USP48, USP50, USP53, USP6NL, USP8, UTP14A, UTP15, UTP23, UTP6, UTS2B, UVRAG, UXT, VAMP4, VAPB, VASP, VAX2, VBP1, VCAN, VCF2, VEGFD, VEZF1, VGLL4, VHL, VIL1,
VIM, VIRMA, VKORC1, VMA21, VMA22, VOPP1, VPS13A, VPS13C, VPS16, VPS29, VPS33A, VPS35, VPS35L, VPS37A, VPS45, VPS50, VPS54, VPS72, VPS8, VPS9D1, VSIG8, VSX2, VTA1, VTI1B, VTN,
VTRNA1-1, VWA8, VWDE, VXN, WAC, WAPL, WARS2, WASF1, WASF2, WASF3, WASH2P, WASH3P, WASHC2C, WASHC3, WASHC4, WBP1, WBP4, WDFY1, WDHD1, WDR11, WDR18, WDR27, WDR3, WDR33, WDR35,
WDR41, WDR43, WDR44, WDR48, WDR53, WDR7, WDR70, WDR73, WDR74, WDR81, WDR82, WDR86, WDR87, WDR88, WDR89, WDTC1, WEE1, WFDC1, WFDC3, WFIKKN2, WIPF3, WIPI2, WNK1, WNK4, WNT2B,
WNT5B, WRAP53, WRN, WSB1, WSB2, WWC2, WWC2-AS2, WWOX, WWP1, XBP1, XIAP, XK, XKR9, XPNPEP1, XPO4, XPO7, XRCC1, XRCC2, XRCC6, XRN1, XRN2, XTBD1, XYLB, YAE1, YAF2,
YARS2, YBEY, YBX1, YBX3, YEATS2, YIF1B, YIPF2, YIPF4, YIPF5, YIPF6, YJEFN3, YJU2, YJU2B, YLPM1, YPEL3, YPEL4, YRDC, YTHDC2, YTHDF3, YWHAG, YWHAH, YWHAH-AS1, YWHAQ, YY1, YY1AP1,
ZAR1, ZBED1, ZBED11, ZBED4, ZBED5, ZBED6, ZBED8, ZBTB1, ZBTB17, ZBTB18, ZBTB21, ZBTB33, ZBTB4, ZBTB40, ZBTB41, ZBTB6, ZBTB8A, ZC3H10, ZC3H12D, ZC3H14, ZC3H3, ZC3H6, ZC3H8, ZCCHC12, ZCCHC2,
ZCCHC3, ZCRB1, ZDHHC13, ZDHHC14, ZDHHC19, ZDHHC20, ZDHHC5, ZDHHC8BP, ZEB2-AS1, ZFAND1, ZFAND5, ZFAT, ZFAT-AS1, ZFP1, ZFP36, ZFP36L1, ZFP41, ZFP64, ZFP69, ZFP69B, ZFPL1, ZFPM1, ZFPM2, ZFR, ZFYVE1,
ZFYVE16, ZFYVE9, ZGLP1, ZGPAT, ZIC2, ZKSCAN2, ZKSCAN4, ZKSCAN8, ZMAT3, ZMAT5, ZMYM1, ZMYM2, ZMYM5, ZMYM6, ZMYND11, ZMYND12, ZMYND19, ZNF10, ZNF100, ZNF101, ZNF107, ZNF133, ZNF138, ZNF14, ZNF140,
ZNF143, ZNF146, ZNF148, ZNF16, ZNF160, ZNF169, ZNF17, ZNF175, ZNF18, ZNF180, ZNF181, ZNF182, ZNF185, ZNF195, ZNF20, ZNF200, ZNF204P, ZNF207, ZNF215, ZNF217, ZNF222, ZNF225, ZNF226, ZNF230, ZNF235,
ZNF236, ZNF239, ZNF248, ZNF25, ZNF250, ZNF252P, ZNF252P-AS1, ZNF253, ZNF26, ZNF260, ZNF263, ZNF266, ZNF268, ZNF274, ZNF275, ZNF276, ZNF277, ZNF280C, ZNF281, ZNF283, ZNF292, ZNF296, ZNF3, ZNF30, ZNF300,
ZNF32, ZNF324, ZNF324B, ZNF33A, ZNF341, ZNF343, ZNF346, ZNF354B, ZNF367, ZNF37A, ZNF37BP, ZNF384, ZNF391, ZNF394, ZNF396, ZNF397, ZNF398, ZNF408, ZNF41, ZNF410, ZNF414, ZNF425, ZNF426, ZNF429, ZNF432,
ZNF436, ZNF436-AS1, ZNF438, ZNF44, ZNF440, ZNF441, ZNF446, ZNF449, ZNF460, ZNF48, ZNF480, ZNF484, ZNF485, ZNF487, ZNF500, ZNF510, ZNF511, ZNF514, ZNF517, ZNF518A, ZNF519, ZNF526, ZNF542P, ZNF543, ZNF544,
ZNF546, ZNF547, ZNF548, ZNF552, ZNF558, ZNF564, ZNF565, ZNF566, ZNF57, ZNF575, ZNF579, ZNF583, ZNF586, ZNF592, ZNF595, ZNF616, ZNF619, ZNF620, ZNF621, ZNF624, ZNF627, ZNF628, ZNF629, ZNF638, ZNF646,
ZNF649, ZNF652, ZNF653, ZNF655, ZNF668, ZNF674, ZNF678, ZNF681, ZNF684, ZNF687, ZNF688, ZNF689, ZNF69, ZNF691, ZNF695, ZNF697, ZNF700, ZNF701, ZNF703, ZNF706, ZNF709, ZNF714, ZNF718, ZNF721, ZNF736,
ZNF740, ZNF747, ZNF749, ZNF75A, ZNF761, ZNF764, ZNF765, ZNF766, ZNF768, ZNF77, ZNF770, ZNF771, ZNF774, ZNF775, ZNF778, ZNF780A, ZNF780B, ZNF782, ZNF785, ZNF792, ZNF799, ZNF800, ZNF804B, ZNF805, ZNF808,
ZNF81, ZNF816, ZNF816-ZNF321P, ZNF821, ZNF823, ZNF83, ZNF837, ZNF84, ZNF846, ZNF883, ZNHIT1, ZNHIT3, ZNHIT6, ZNRF1, ZNRF2, ZNRF2P1, ZP3, ZPR1, ZRANB1, ZSCAN16, ZSCAN20, ZSCAN22, ZSCAN25, ZSCAN26, ZSCAN9,
ZSWIM1, ZSWIM2, ZSWIM3, ZSWIM4, ZSWIM5, ZSWIM6, ZSWIM7, ZW10, ZWINT, ZYG11A, ZYG11B, ZZZ3
